Organism: Homo sapiens
Source: Harmonizome dataset Pathway Commons Protein-Protein Interactions
Set type: interacting protein
Association: protein-protein associations from low-throughput or high-throughput protein-protein interaction data
Measurement: association by data aggregation

Genes (14):
POLE, MUTYH, MSH3, RPA3, XPA, APP, POLA1, POLE2, POLA2, RPA2, PRIM2, RPA1, PRIM1, MSH2

Gene list: RPA4
replication protein A4, 30kDa. This gene encodes a single-stranded DNA-binding protein that is the 30-kDa subunit of the replication protein A complex. Replication protein A is an essential factor for DNA double-strand break repair and cell cycle checkpoint activation. The encoded protein localizes to DNA repair foci and may be involved in the cellular DNA damage response. This protein may also play a role in inhibiting viral replication.[provided by RefSeq, Apr 2010] (NCBI Entrez Gene Database, 29935)
Link: http://www.ncbi.nlm.nih.gov/gene/29935
